Organism: Homo sapiens
Source: Harmonizome dataset JASPAR Predicted Human Transcription Factor Targets 2025
Set type: transcription factor
Association: target gene-transcription factor associations predicted using known transcription factor binding site motifs
Measurement: association by computational motif search

Genes (1129):
H3C7 ANO7 CD200R1 VPS53 TBC1D3I RIMBP2 H4C15 CYP4F3 DTX3 SCUBE2 KRTAP11-1 TIPE2 TNFAIP8L2-SCNM1 ZNF260 PTAFR OR52E2 CLEC1B OR8K5 KRTAP6-1 NSG2 KRTAP16-1 SLC38A3 KRTAP5-7 KRTAP4-3 S100A11
FGF7 CYP4F12 TAFA1 MMP3 SLC61A1 DUT PRDX5 H2AC11 KRTAP19-3 LHFPL3 ARHGEF7 SCGB1A1 UPK3A SPSB4 CCDC120 NDUFA5 ALG10B OR2S2 ENTPD7 KRTAP19-5 UBN2 S100A9 GUCA1ANB-GUCA1A ZNF341 SLAMF6
PFKM TMEM140 ACOT13 TDP2 KRTAP19-6 CHPT1 TBC1D3G DUT-AS1 IFRD1 POF1B STX3 OR10V1 TMEM184C DOK1 GALNT5 HMGCR RPS27A MUSK LRP12 LIN7C SPPL2A LY6G6C LRRC2 NOTCH4 SAMD9
FDPS CXCR4 MED12 RAD52 ERC1 SLC38A5 COL4A5 EVI2A PLN THOC3 STAG3 SLC25A15 CLTRN EXOSC1 ZDHHC16 SP8 MAB21L3 KRTAP10-1 LCTL IKBIP SLC27A2 CNOT10 KRTAP6-2 OR5M8 DRICH1
ADAM30 MRPS34 SARS2 PI4K2A KRT13 COL6A6 IFIT1 CXCR2 KRTAP25-1 SLAIN1 CALM1 GCN1 PTPRU AK1 CDK20 GTF2H4 DNAI3 OR2H1 OR11A1 ADGRE1 TEX53 FBF1 LCP2 TMEM126A MTO1
CGAS TGFBR3 COMMD9 TAS2R7 GTF3C2 NOL12 TRIQK C4BPB SRFBP1 GLRA2 SPX MRPL43 ANHX FCGR2B MRPS21 OR5D14 PGAP1 UBR4 FETUB REEP2 ZBBX ZDHHC2 NLRP7 GPR87 SERPINB8
SMIM8 KRTAP19-1 CARD14 RHPN1 TCHH GLTPD2 ABCD2 TMPRSS11A PYDC5 ZPLD1 LAMA4 PSORS1C1 HECA MRPS11 MRPL46 DEFB134 BSND CCN5 RNF7 LYPD8 RBM48 ZDHHC5 SCAF1 KLK10 PAPSS2
C1QTNF8 POPDC3 CTSF CFAP68 TOPBP1 OR2I1 NEDD9 NEUROD4 CRABP1 OASL MAGED4B EIF2S3B FRMD8 ARMC8 FMN2 OR1D5 ABCF1 APLF OR7D4 KRTAP4-4 MEIG1 CENPVL1 GPR82 PCDHA5 OR1Q1
BRINP3 PMF1-BGLAP SLC4A9 ATF6 STPG4 BNIP1 NANOS3 ACSS1 SENP8 KRT82 ASPHD2 OR4C46 FAM25G PICALM SLC25A16 TMEM125 SPEM2 TMPRSS11E SPAG11A LYZ ANGPTL8 SMC6 RORA STEAP3 PKHD1L1
CLN5 BAAT PGPEP1 TMPRSS5 USP53 AKR1C2 S100PBP B3GAT3 FYB1 MYO7B TBX19 ZCCHC13 RGS16 RNPEP SHBG AP3S2 UCN3 USP37 CNOT9 AGPAT1 ENO2 MRPL40 ZSCAN18 NBPF12 LRRC8E
MAGEA12 CSAG1 LRRCC1 PLSCR2 ATP5PB TRIM26 CPLX2 CCR2 AGBL1 EHF LTB4R2 FAM50B TBC1D3 TBC1D3B SLC38A1 TMEM54 TIA1 SLC27A4 ACTL7B FAM222B ERAL1 HYAL2 LINC02762 SERPINB5 ZNF572
RUNDC3B CARHSP1 PPCDC SH3GL2 UBXN4 KIAA1586 SIGLEC6 TSNAX-DT PPIAL4G CRIPTO3 MAPRE2 FSBP IL17RE NSD1 GPC2 GNAI2 FAAH2 PTPRM VWA2 PLB1 HTRA1 SLC7A8 FAM234B TFIP11 ATXN3
ABHD5 CTCFL PPT2 POLH ZFAND6 CDK5RAP1 ARMCX5-GPRASP2 RBM25 DSE KRTAP10-6 GSDMC NTRK2 CD1E APAF1 PM20D1 VWDE LIMS3 PRDM11 PDS5B LSR CCM2L WWP1 YPEL4 COXFA4 AASDHPPT
COL20A1 PCDHA4 PDE3A KRTAP10-5 CAV2 OR11H2 LRIG3 OR2T10 KRTAP19-8 POLGARF ZNF76 ADNP2 KRTAP12-2 OR4F29 OR4F21 OR4F16 PFKFB2 SLC25A23 UBA7 ZNF446 PPT1 HNF1A IGSF23 BCAS2 FAM228B
SF3B6 FOXD4 PCDHGA12 AARS2 NAPG FKBP7 RNF112 TXNDC12 OR4C11 PDE4B MYL2 SLC14A2 HNRNPCL4 PBLD RPP21 EPYC CD163L1 NR1H4 LHFPL1 PRDM13 MRPS30 RNF150 KANK2 TEX51 OR2A25
TSSK4 DPM2 CDCP2 SNAPC3 MFAP3L LPL TMEM209 HSD11B1 LGSN MRPL15 SLC13A4 NPIPB13 SPOUT1 PDE1A TNNC1 PTEN KRT34 RFC2 PRR15L SOCS2 ARPP21 GNE TOPAZ1 LMLN DRC9
HTRA4 MAGEB5 CAMSAP1 MED30 DYRK2 ADORA3 POU6F2 FGF13 NDUFB4 CBY2 OR2M7 GTF3C5 MYBPC1 PELI3 CTNNA1 BTF3L4 FNDC7 TASOR2 TLCD5 ZSCAN4 MIA3 CLEC2A PRKD2 POMK KCNH7
RAD54B STAM POLR1E CA5B OR6K2 GJB3 NOX4 LLGL1 SMIM23 NFS1 ROMO1 OR10G2 PHGR1 MOCS2 GRM3 WWP2 MSX2 EPHX3 STIM1 NUP133 ZNF616 KRTAP8-1 NMBR VTA1 FCGR2C
OR11H4 USP5 OR52N2 PDCL3 TMEM52B RBAK-RBAKDN TCEAL7 NRM OR5I1 TRAPPC13 SHLD3 ZKSCAN4 ZSCAN23 ARL13A RPL27A TRIM66 ZNF197 GPR88 ZNF8 UBE2U ATP6V0C STRC GDF2 EPGN KRTAP1-1
SOX5 LMNB2 G3BP2 PGM1 GPC3 GDF15 ZFAND2B PMM2 ANXA8L1 TMEM213 HPX MPZ MRPL13 ADAMTS19 PKN2 XAGE5 PI3 HEXA LSMEM1 PDE10A RINL SPATA31F1 PGAP3 TPH1 IPO8
TNNT2 LGALS3 TRMT2B OR9G9 CBR3 SLC29A3 GABRG1 GNAI3 CDC45 SEMA4G LMOD2 PLXNA2 SPAM1 ASRGL1 MON2 OR52A1 PHLPP2 MKRN3 IGFL1 BAZ2B B4GAT1 OR2K2 NCK2 CCR5AS TMEM71
HNRNPC PSMD1 MT1HL1 CEP164 UGGT2 USP50 METTL16 OR52H1 TOM1L1 ZNF140 MARS2 OR8B4 TVP23C-CDRT4 PLCL2 SSR3 NAXD NAV1 NPC1L1 RSKR DNAI2 SUMF2 GPR55 PRKDC MCM4 NARS1
ATP6V1C1 STRBP SH3D19 OTOL1 RGS21 AHNAK2 LYVE1 PIK3AP1 MIX23 SBSPON SLC23A3 DES CCNYL1 CA1 FBXO38 RNASE7 PALMD PGLYRP2 PNKD SIN3B REM1 SDR9C7 TRIM39-RPP21 WHR1 FAM237A
ATP1B4 PMEL ASB17 SYVN1 WIPF1 HLTF ZNF711 OR51L1 SERPINA1 XAGE2 SLC10A6 SLC40A1 NOTCH2 MT1B BRMS1L MARS1 LY96 TMEM181 SLC9B1 PTHLH SH2D3C DLK1 PCDH9 KDM4C CHORDC1
TMOD4 LRRC30 RUSC2 HEXIM2 GDI2 TNFSF13B NOAZFP CABYR GK2 FABP12 GPR31 CTSC SLC5A8 LTA4H FCF1 AREL1 OPN1MW3 PARP10 CYP2E1 SPNS2 LDLR FBXO4 CACHD1 PIAS2 ENDOU
TGDS ZNF74 GPC6 HSPB7 EPS8 TMEM191C IFT56 OR2A42 HNRNPCL3 ASTL GZMK DYNLT5 MAP3K13 XKR3 TTC21B RASAL3 RNF103-CHMP3 RXFP3 ZNF500 WNT8B LMCD1 PCDHGB5 SERPINI2 ZNF474 ZNF475
OR52E6 CSF3R ADGRE2 AOPEP OR8J3 CRYGC AUP1 HTR2A ACADM DIXDC1 ETV2 SPACDR HOOK2 OR56B2 YY2 PRNP CHRD RGL4 PRAMEF4 MYH16 NRSN1 OR10Z1 TRIM13 CENPW S100G
FILIP1 NANOG SEC11C HLA-DRB5 LACRT TAGLN3 CCDC17 ZC2HC1A ANKRD55 C1QTNF1 PIGK MGST1 ACKR4 NDC1 PCDHGC3 MFSD1 RBM46 TMEM167A SYT9 TNR CCDC63 PCNP POLE4 NDNF PCYT1A
MPV17 THG1L EPC1 TOMM7 GABBR1 OR4F17 AMY1B CATSPERE OR13G1 HVCN1 OR2C1 KLHL1 NME9 GABRP AAK1 GOLGA6L7 SOX6 PHF24 HTR5A PDZK1 PDE4DIP POPDC2 GNRH1 OR5AU1 CYP2B6
RUNDC3A GCLC SPATA1 SERTM1 ILF2 EXOSC5 REG1B WFDC5 HAUS6 NELL1 GFRA1 CMTM2 SCAND3 SV2C NYX ICE2 NAT14 CD74 SPON1 SLC2A14 INSRR OR2B8 BTK RPL36A TTC14
PHLDB1 RNF186 CACNB3 ZNF510 DDX47 ISL2 FOXD4L6 RXYLT1 ATP6V1C2 ADAR RSPH10B2 BBS2 ZC3H14 SCAND1 RPS13 ANO2 NPY4R2 SUN5 EREG CFHR3 CFHR4 PTGFR CELA3B RAPGEF6 H2AC19
CDRT15 PTGR2 SBF1 GRWD1 FCGBP RNF144B NEK4 ARMH3 MAGED4 DMXL1 TERF2 PROCR MAB21L2 FAM246C FAM246B PRAC1 RAB10 PPIH PLPP5 TMEM31 BCAS1 FASTKD5 VPS8 SLC22A12 VSIG4
DDX56 EFR3A ZNF574 ZNF703 SMC1A PRAC2 RHOXF2B FBXL17 ERVH48-1 PEX5 UTP4 GIMAP1-GIMAP5 MBNL2 C4BPA TECPR1 ITM2C MAOA TAB3 SPRR1A CCDC27 DCAF6 COQ8A ANKRD40CL MARVELD3 CDH13
CD33 TMEM61 RNF5 PLIN4 CRY2 DDIAS TESK2 CIMAP1B TICAM1 BHLHA15 PPIAL4H GPBP1L1 EGFL7 SERINC4 OR51D1 TMCO2 CEACAM16 RAPGEF2 ITPRIPL1 CRYGA MYPOP BECN2 DKK4 DDX23 IRX1
ZNF404 ARF6 TECTB UGT2A2 HCN3 FBXO48 KRTAP12-4 PPIAL4E PPIAL4D ANKS4B FAM111B TLR2 SH2D7 SPATA25 ITFG1 ADAMTS4 MUC3B KRTAP5-10 KIRREL3 CRH FZD6 RHOXF2 GARIN3 SPICP3 OR9A2
IWS1 PSME1 SLCO2A1 CIBAR1 PSMD14 OR6T1 DGKZ SPINK9 KRTAP3-3 PPEF2 ZNF705B PRR20E R3HDM1 HTN3 ENO4 RPLP1 OTOR RDH16 BMX RAPGEFL1 CD164L2 PCYOX1 TMEM239 IL17F SPICE1
ODF1 DCLRE1C LRRC37A3 PSMA5 MUC15 PIAS1 CD3E GPR15 COPS3 NBPF4 PAPLN BNIP2 PLPPR4 MYD88 SUN2 DNAL4 GOLGA4 EFHC1 PAQR8 POT1 TMEM191B MRFAP1L2 NAA15 YBX1 RHCG
SENP2 ACOT6 PIK3R4 SLC24A5 EXTL1 CRISP1 MTPAP LDB2 MAGEA9B TANC2 OBI1 TGFBI MYO7A OR6Y1 H2BC4 OR1E2 RBM33-DT MIDEAS DUSP12 PXMP4 TMPRSS7 TRPC5OS SMARCD3 TIAM2 TMEM69
ADCY2 DLG1 SPINK14 CLEC19A CCDC83 SLC30A5 OPN3 SPATA9 ZRANB2 APOH OR2A4 TRIM11 CYP4A22 CD4 CST2 RETREG2 ZNF331 TMED7 NTM SPINK7 PODN CYP26A1 SGPP2 TRPV6 GASK1B
BBS1 ICAM3 ABCB1 OR2L8 DNAJC24 DCDC1 VSIG1 CCR7 PEDS1 LANCL1 CCL17 TCEAL2 PPP3R1 TRIML1 SPAG17 PAM16 OR5B17 PALM3 HEATR6 XPO5 CKM ALKBH3 ATP13A4 BHLHE41 PRAF2
VAMP4 NUB1 CD81 RBBP6 PAWR NRP2 TBXAS1 UNC13B BNIPL ECM2 BASP1 DEFB113 OSBP CHRFAM7A DSPP SNRPD2 MYH4 ZNF679 ACTN2 CSTB TTF2 MECP2 PGPEP1L PLAC8L1 PTPN5
HHIPL1 FMC1-LUC7L2 OGT KRTAP5-11 COTL1 ARHGEF1 BTN3A1 RALGPS2 CATSPER1 CCNB2 UBAP1 ADCK5 IL33 ARHGAP42 ALDH6A1 VGLL4 STK4 AHR RIMS1 ALPK1 ACSM4 KCTD13 ORMDL3 MYH6 TBKBP1
RPUSD4 SIRAL1 SH3BGRL CLEC18B MDN1 GNG14 GPR152 CABP4 KRTAP3-1 NPFFR1 HIPK1 ACACB OR9A4 WDR55 MAG HSPB1 RNF26 CADM4 ECSCR OR10W1 NEURL4 CEACAM21 OR10S1 IPO4 SOAT2
NUP210L METTL17 ZCCHC10 ZNF479 RPS3 GP9 R3HCC1 SSMEM1 GMCL1 OR56A1 YIPF4 FOLR2 GRIA2 CDR2L HDAC7 VPS51 CATSPERH SREK1 CSPG4 CCN6 PNLIPRP1 OPN1LW CHCHD5 LIN9 ALOX5AP
MAPKAPK3 CD96 DDX4 JUP SMYD1 DHCR24 LRP5 QPCT ADAMTS15 GPSM1 ZP4 GLYATL1B ASZ1 EPN1 CCN4 SLC6A12 OR4N4 OR4N4C RD3 TRIM10 LARGE2 KBTBD7 GDPD2 RAB5C ECHS1
LOC100288966 MUC13 ACD VHL

Gene set: ZKSCAN1
zinc finger with KRAB and SCAN domains 1. The ZKSCAN1 gene encodes a transcriptional regulator of the KRAB (Kruppel-associated box) subfamily of zinc finger proteins, which contain repeated Cys2-His2 (C2H2) zinc finger domains that are connected by conserved sequences, called H/C links (summarized by Tommerup and Vissing, 1995 [PubMed 7557990]). Transcriptional regulatory proteins containing tandemly repeated zinc finger domains are thought to be involved in both normal and abnormal cellular proliferation and differentiation. See ZNF91 (MIM 603971) for general information on zinc finger proteins.[supplied by OMIM, Jul 2010] (NCBI Entrez Gene Database, 7586)
Link: https://ncbi.nlm.nih.gov/gene/7586
